Organism: Homo sapiens
Source: Enrichr library Virus-Host PPI P-HIPSTer 2020
Set type: human proteins that interact, or are predicted to interact, with a virus or viral protein
Resource: http://phipster.org/

Genes (15):
- RB1 (RB transcriptional corepressor 1)
- STAT1 (signal transducer and activator of transcription 1)
- YWHAG (tyrosine 3-monooxygenase/tryptophan 5-monooxygenase activation protein gamma)
- YWHAB (tyrosine 3-monooxygenase/tryptophan 5-monooxygenase activation protein beta)
- SRC (SRC proto-oncogene, non-receptor tyrosine kinase)
- SFN (stratifin)
- RBL1 (RB transcriptional corepressor like 1)
- STAT3 (signal transducer and activator of transcription 3)
- YWHAZ (tyrosine 3-monooxygenase/tryptophan 5-monooxygenase activation protein zeta)
- RBL2 (RB transcriptional corepressor like 2)
- CBX5 (chromobox 5)
- YWHAE (tyrosine 3-monooxygenase/tryptophan 5-monooxygenase activation protein epsilon)
- YWHAQ (tyrosine 3-monooxygenase/tryptophan 5-monooxygenase activation protein theta)
- GRB2 (growth factor receptor bound protein 2)
- YWHAH (tyrosine 3-monooxygenase/tryptophan 5-monooxygenase activation protein eta)

Set: Cercopithecine betaherpesvirus 5 membrane protein US12C (gene: US12C)
